# Bulbospinal Neuronopathy

Organism: Homo sapiens
Source: DisGeNET, all sources
Class: Disease or Syndrome

Score 0.3 or more (4):
AR, SMN1, SMN2, TRPV4

Score below 0.1, mostly text-mined (3):
- IGFALS (insulin like growth factor binding protein acid labile subunit)
- PRNP (prion protein (Kanno blood group))
- SOD1 (superoxide dismutase 1)

UMLS: C0393547
